# Inflammatory bowel disease (IBD)

Organism: Homo sapiens
Source: miEAA, miRPathDB KEGG mature

microRNAs (20):
- hsa-miR-4783-5p
- hsa-miR-148a-3p
- hsa-miR-223-3p
- hsa-miR-621
- hsa-miR-145-5p
- hsa-miR-155-5p
- hsa-miR-29b-1-5p
- hsa-miR-146a-5p
- hsa-miR-203a-3p
- hsa-miR-422a
- hsa-miR-21-5p
- hsa-miR-29b-3p
- hsa-miR-503-3p
- hsa-miR-590-5p
- hsa-miR-323a-3p
- hsa-miR-6798-3p
- hsa-miR-199a-5p
- hsa-miR-146b-5p
- hsa-miR-200a-3p
- hsa-miR-143-3p
